retinoic acid 4-hydroxylase activity
Xenopus laevis, Gene Ontology annotations

Catalysis of the conversion of retinoic acid to 4-hydroxy-retinoic acid.

Identifier: GO:0008401
Parent terms: is a monooxygenase activity; is a oxidoreductase activity, acting on paired donors, with incorporation or reduction of molecular oxygen
Child terms with annotated genes: all-trans retinoic acid 4-hydrolase activity (1)
Aspect: molecular function
Evidence codes: IEA electronic annotation; IMP mutant phenotype; ISS sequence or structural similarity; TAS traceable author statement

Genes annotated directly (2):
- cyp26a1.L (cytochrome P450 family 26 subfamily A member 1 L homeolog): enables, IMP (part of retinoic acid catabolic process) PMID:35372345; TAS (part of retinoic acid catabolic process) PMID:35372345; IEA
- cyp26a1.S (cytochrome P450 family 26 subfamily A member 1 S homeolog): enables, ISS; IEA
